# childhood hypophosphatasia

Organism: Rattus norvegicus
Source: Alliance of Genome Resources disease annotations
Evidence codes: IEA electronic annotation

A hypophosphatasia that has material basis in an autosomal recessive mutation of the ALPL gene on chromosome 1p36.12.

Associated genes (1):
- Alpl (alkaline phosphatase, biomineralization associated): implicated via orthology, IEA based on ALPL (Hsa), Alpl (Mmu)

Identifier: DOID:0110915
Synonyms: hypophospatasia, childhood
Parent terms: is a hypophosphatasia
